mmu-miR-471-3p
Mus musculus, DIANA-TarBase v9

Targets supported by HITS-CLIP (2):
Dip2c, Eif3b
